Organism: Homo sapiens
Source: Harmonizome
disease gene evidence scores by manual literature curation

## myelofibrosis
A myeloma that is located_in the bone marrow which results_in bone marrow being replaced by fibrous (scar) tissue. (Human Disease Ontology, DOID_4971)
Genes: CALR, IDH1, IDH2, JAK2, MPL, TET2

## hypertension
Persistently high systemic arterial BLOOD PRESSURE. Based on multiple readings (BLOOD PRESSURE DETERMINATION), hypertension is currently defined as when SYSTOLIC PRESSURE is consistently greater than 140 mm Hg or when DIASTOLIC PRESSURE is consistently 90 mm Hg or more. (Experimental Factor Ontology, EFO_0000537)
Genes: CORIN, EPHX1, STOX1

## leukocyte disease
Genes: ELANE, G6PC3, GFI1, HAX1, WAS

## campomelic dysplasia
An osteochondrodysplasia that has_material_basis_in a mutation in chromosome 17 which results_in bowing in the located_in tibia or located_in femur. (Human Disease Ontology, DOID_0050463)
Genes: SOX9

## narcolepsy
A sleep disorder that involves an excessive urge to sleep at inappropriate times, such as while at work. (Human Disease Ontology, DOID_8986)
Genes: CHKB, HLA-DQA1, HLA-DQB1, HLA-DRB1, TNF, TNFRSF1B

## mucolipidosis
A lysosomal storage disease that is characterized by a deficiency of the enzyme alpha-N -acetyl neuraminidase (sialidase). (Human Disease Ontology, DOID_3343)
Genes: GNPTAB, GNPTG, MCOLN1

## canavan disease
OMIM mapping confirmed by DO. [SN]. (Human Disease Ontology, DOID_3613)
Genes: ASPA

## gilbert syndrome
A bilirubin metabolic disorder that involves elevated levels of unconjugated bilirubin as bilirubin is not being conjugated as a result of reduced glucuronyltransferase activity. (Human Disease Ontology, DOID_2739)
Genes: UGT1A1

## diabetes insipidus
Genes: AQP2, AVP, AVPR2, WFS1

## mucopolysaccharidosis vi
A mucopolysaccharidosis characterized by a deficiency of the lysosomal enzyme N-acetylgalactosamine 4-sulfatase. (Human Disease Ontology, DOID_12800)
Genes: ARSB

## ataxia telangiectasia
OMIM mapping confirmed by DO. [SN]. (Human Disease Ontology, DOID_12704)
Genes: ATM

## polyarteritis nodosa
Genes: ITPKC

## sensenbrenner syndrome
OMIM mapping confirmed by DO. [SN]. (Human Disease Ontology, DOID_0050577)
Genes: IFT122, WDR19, WDR35

## mevalonic aciduria
OMIM mapping confirmed by DO. [SN]. (Human Disease Ontology, DOID_0050452)
Genes: MVK

## cleidocranial dysplasia
An osteochondrodysplasia that has_material_basis_in mutations in the RUNX2 gene which results_in undeveloped or absent located_in clavicle along with delayed closing of fontanels in the located_in skull. (Human Disease Ontology, DOID_13994)
Genes: RUNX2

## achondroplasia
An osteochondrodysplasia that results_in dwarfism which has_material_basis_in abnormal ossification of cartilage in located_in long bone. (Human Disease Ontology, DOID_4480)
Genes: FGFR3

## cowden disease
An autosomal dominant disease characterized by multiple noncancerous, tumor-like growths (hamartomas) and an increased risk of certain forms of cancer, especially breast, thyroid and endometrium. It is caused by mutations in the PTEN, SDHB, SDHD and KLLN genes. (Human Disease Ontology, DOID_6457)
Genes: PTEN, SDHB, SDHD

## leukopenia
decrease in no. of leukocytes (Experimental Factor Ontology, EFO_0004233)
Genes: ELANE, G6PC3, GFI1, HAX1, WAS

## boomerang dysplasia
OMIM mapping confirmed by DO. [SN]. (Human Disease Ontology, DOID_0050680)
Genes: FLNB

## dermatitis
A skin disease characterized by itchy, erythematous, vesicular, weeping and crusting patches of skin. (Human Disease Ontology, DOID_2723)
Genes: F12, SERPING1

## liver cancer
A gastrointestinal system cancer that is located_in the liver. (Human Disease Ontology, DOID_3571)
Genes: HYCC1

## prader-willi syndrome
OMIM mapping confirmed by DO. [SN]. (Human Disease Ontology, DOID_11983)
Genes: OCA2

## otospondylomegaepiphyseal dysplasia
An osteochondrodysplasia that results from mutations in the COL11A2 gene which results_in enlargement of the located_in epiphysis in located_in hand and located_in foot, distinct facial features, platyspondyly and hearing loss. (Human Disease Ontology, DOID_0080026)
Genes: COL11A2

## roberts syndrome
OMIM mapping confirmed by DO. [SN]. (Human Disease Ontology, DOID_5325)
Genes: ESCO2

## wiskott-aldrich syndrome
OMIM mapping confirmed by DO. [SN]. (Human Disease Ontology, DOID_9169)
Genes: WAS

## bart-pumphrey syndrome
OMIM mapping confirmed by DO. [SN]. (Human Disease Ontology, DOID_0050658)
Genes: GJB2

## cystic fibrosis
An autosomal recessive disease that is characterized by the buildup of thick, sticky mucus that can damage many organs. (Human Disease Ontology, DOID_1485)
Genes: CFTR

## intestinal pseudo-obstruction
Genes: FLNA

## acrocephalosyndactylia
A synostosis that results_in craniosynostosis and syndactyly. (Human Disease Ontology, DOID_12960)
Genes: FGFR1, FGFR2, GLI3, TWIST1

## wegener's granulomatosis
An autoimmune disease that is a vasculitis that is located_in lung, located_in kidney, located_in skin resulting from an autoimmune attack by antineutrophil cytoplasmic antibodies against small and medium-size blood vessels. (Human Disease Ontology, DOID_12132)
Genes: HLA-DPB1


Collection: DISEASES Curated Gene-Disease Association Evidence Scores
